Organism: Homo sapiens
Source: Harmonizome dataset HMDB Metabolites of Enzymes
Set type: metabolite
Association: protein-metabolite associations by manual literature curation
Measurement: association by literature curation

Genes (34):
- APOA1 (apolipoprotein A1)
- APOA4 (apolipoprotein A4)
- APOA5 (apolipoprotein A5)
- APOB (apolipoprotein B)
- APOC3 (apolipoprotein C3)
- APOE (apolipoprotein E)
- CD36 (CD36 molecule (CD36 blood group))
- CEL (carboxyl ester lipase)
- CES1 (carboxylesterase 1)
- CETP (cholesteryl ester transfer protein)
- CPT1A (carnitine palmitoyltransferase 1A)
- CPT1B (carnitine palmitoyltransferase 1B)
- CPT2 (carnitine palmitoyltransferase 2)
- DGAT1 (diacylglycerol O-acyltransferase 1)
- DGAT2 (diacylglycerol O-acyltransferase 2)
- LIPA (lipase A, lysosomal acid type)
- LIPC (lipase C, hepatic type)
- LIPE (lipase E, hormone sensitive type)
- LIPF (lipase F, gastric type)
- LIPG (lipase G, endothelial type)
- LPL (lipoprotein lipase)
- MGLL (monoglyceride lipase)
- MOGAT1 (monoacylglycerol O-acyltransferase 1)
- MOGAT2 (monoacylglycerol O-acyltransferase 2)
- MOGAT3 (monoacylglycerol O-acyltransferase 3)
- MTTP (microsomal triglyceride transfer protein)
- P4HB (prolyl 4-hydroxylase subunit beta)
- PLB1 (phospholipase B1)
- PNLIP (pancreatic lipase)
- PNLIPRP1 (pancreatic lipase related protein 1)
- PNLIPRP2 (pancreatic lipase related protein 2 (gene/pseudogene))
- PNPLA3 (patatin like domain 3, 1-acylglycerol-3-phosphate O-acyltransferase)
- PNPLA4 (patatin like domain 4, phospholipase and triacylglycerol lipase)
- SLC27A1 (solute carrier family 27 member 1)

Gene list: TG(24:0/22:4(7Z,10Z,13Z,16Z)/18:4(6Z,9Z,12Z,15Z))
Link: http://www.hmdb.ca/metabolites/HMDB47527
